Organism: Schizosaccharomyces pombe
Source: PomBase single-locus phenotype annotations

Genes whose perturbation gives this phenotype (12):
- arp3 (ARP2/3 actin-organizing complex actin-related protein subunit Arp3): arp3-c1 (amino_acid_mutation, Not assayed or wild type, microscopy) PMID:8978671
- cpc2 (40S ribosomal protein RACK1): cpc2-R36D,K38E (amino_acid_mutation, Not assayed or wild type, microscopy) PMID:19625445
- ftp105 (Ubp5 interacting protein Ftp10): hid1delta (deletion, microscopy) PMID:20838651
- mto1 (gamma tubulin complex linker Mto1): mto1delta (deletion, microscopy) PMID:38442865
- mto2 (gamma tubulin complex linker Mto2): mto2delta (deletion, microscopy) PMID:38442865
- myo52 (myosin type V): myo52delta-tail (partial_amino_acid_deletion, Not assayed or wild type, microscopy) PMID:23051734
- myp2 (Myo3-like myosin II heavy chain myp2): myp2-(1-1621) (partial_amino_acid_deletion, Not assayed or wild type, microscopy) PMID:30928696
- pub1 (HECT-type ubiquitin-protein ligase E3 Pub1): pub1delta (deletion, microscopy) PMID:24876389
- rgp1 (protein sat1): rgp1delta (deletion, microscopy) PMID:21035342
- rho3 (Rho family GTPase Rho3): rho3delta (deletion, microscopy) PMID:21652630
- sec8 (exocyst complex subunit Exo4): sec8-1 (partial_amino_acid_deletion, Not assayed or wild type, microscopy) PMID:21652630
- sfp47 (SH3 domain-containing protein): sfp47delta (deletion, microscopy) PMID:20838651

Phenotype: loss of punctate cytoplasmic protein localization
A cell phenotype in which a protein that is normally localized to discrete regions in the cytoplasm, visible as foci or dots by microscopy, is abnormally localized such that dots cannot be observed.
Identifier: FYPO:0002444
Synonyms: abolished punctate cytoplasmic protein localization; loss of punctate cytoplasmic protein localisation; loss of punctate cytoplasmic protein localization during vegetative growth
Parent terms: is a mislocalized protein during vegetative growth
